Signature: Leukemia_Falt05_50genes_UpRegulatedLgMutatedNon-VH3
Species: Homo sapiens
Database: GeneSigDB
Description: Table S2a. Genes upregulated in Ig-mutated non-VH3-21 B-CLL
Tissue: Leukemia
Study organism: Human
Platform: affy_HG-U95Av2
Source paper: PMID 15817677, TableS2a1

Genes (48):
JAK2, CDKN2D, EGR3, ING1, CBFA2T3, EFR3A, NPTN, PIP5K1B, SNU13, MNT, SAP18, CTDSP2, RUNX1, MXI1, PLAGL1, CAPZA2, BMI1, N4BP2L1, ARFRP1, CLIC4, RHOC, NPC2, BCL6, RAB31, ID3,
ADORA2A, MTSS1, FGL2, FOXO4, CTA-384D8.32, DENND4B, RAB6A, GABBR1, SPEN, SCRN1, EMP3, TLR1, SUN1, CACNA1A, DUSP7, TBL1X, TUBA1A, NCF4, YIF1A, HNRNPA3, DGKG, HLA-F, SRSF2
